GO term: 3-methyl-2-oxobutanoate hydroxymethyltransferase activity
Species: Candida albicans SC5314
Database: Gene Ontology annotations
Description: Catalysis of the reaction: 5,10-methylenetetrahydrofolate + 3-methyl-2-oxobutanoate = tetrahydrofolate + 2-dehydropantoate.
Identifier: GO:0003864
Parent terms: is a hydroxymethyl-, formyl- and related transferase activity
Aspect: molecular function
Evidence codes: IBA biological aspect of ancestor

Genes annotated directly (1):
- CAALFM_C100510WA (3-methyl-2-oxobutanoate hydroxymethyltransferase): enables, IBA
